# ABprppapp

Organism: Caenorhabditis elegans
Source: Alliance of Genome Resources curated wild-type expression

embryonic cell

Genes expressed here (5):
- cnd-1 (Neurogenic differentiation factor 1): (Nematoda Life Stage, in situ reporter) PMID:10976055; (Nematoda Life Stage, in situ reporter) PMID:18587405
- egl-18 (Putative transcription factor egl-18): (Nematoda Life Stage, in situ reporter) PMID:11532911
- elt-6 (Transcription factor elt-6): (Nematoda Life Stage, in situ reporter) PMID:11532911
- hlh-2 (Helix-loop-helix protein hlh-2): (Nematoda Life Stage, immunohistochemistry) PMID:9187144
- ten-1 (EGF-like domain-containing protein;Teneurin-1;Tox-GHH domain-containing protein): (Nematoda Life Stage, in situ reporter) PMID:15936327

Identifier: WBbt:0005929
Parent terms: is a embryonic cell
